microRNA set: GO0031054 pre mirna processing
Species: Mus musculus
Database: miEAA, miRWalk GO mature

microRNAs (8):
- mmu-miR-125b-5p
- mmu-miR-136-5p
- mmu-miR-181a-5p
- mmu-miR-340-5p
- mmu-miR-9-5p
- mmu-let-7a-5p
- mmu-miR-541-5p
- mmu-let-7c-5p
